Organism: Pseudomonas aeruginosa PAO1
Source: Gene Ontology annotations
Aspect: biological process
Evidence codes: IEA electronic annotation

Genes annotated directly (1):
- PA3764 (membrane-bound lytic murein transglycosylase F): involved in, IEA

GO term: cell wall macromolecule catabolic process
The chemical reactions and pathways resulting in the breakdown of macromolecules that form part of a cell wall.
Identifier: GO:0016998
Synonyms: cellular cell wall macromolecule breakdown; cellular cell wall macromolecule catabolic process; cellular cell wall macromolecule catabolism; cellular cell wall macromolecule degradation
Parent terms: is a macromolecule catabolic process; is a cell wall macromolecule metabolic process
